Organism: Rattus norvegicus
Source: Alliance of Genome Resources disease annotations
Evidence codes: IEA electronic annotation

Associated genes (1):
- Tcf3 (transcription factor 3): implicated via orthology, IEA based on TCF3 (Hsa)

Disease: agammaglobulinemia 8B
An agammaglobulinemia that is characterized by onset of recurrent infections in early childhood and that has material basis in homozygous loss-of-function mutation in the TCF3 gene on chromosome 19p13.
Identifier: DOID:0081143
Synonyms: agammaglobulinemia 8B, autosomal recessive; agammaglobulinemia, autosomal recessive, due to TCF3 defect; AGM8B
Parent terms: is a autosomal recessive disease; is a Agammaglobulinemia 8
